Organism: Mus musculus
Source: Gene Ontology annotations
Aspect: molecular function
Evidence codes: ISO sequence orthology

Genes annotated directly (1):
- Cpt2: enables, ISO

Further genes annotated to more specific terms (5):
Cpt1a, Cpt1b, Cpt1c, Crat, Crot

GO term: carnitine O-acyltransferase activity
Catalysis of the transfer of an acyl group to an oxygen atom on the carnitine molecule.
Identifier: GO:0016406
Parent terms: is a acyltransferase activity, transferring groups other than amino-acyl groups
Child terms with annotated genes: carnitine O-acetyltransferase activity (1); carnitine O-palmitoyltransferase activity (4); carnitine O-octanoyltransferase activity (3)
